# AGGGCCA

Organism: Homo sapiens
Source: miEAA, miRBase Seed family mature

microRNAs (1):
hsa-miR-6895-5p
